Organism: Homo sapiens
Source: Probes & Drugs

Targets (9):
- FGFR3 (fibroblast growth factor receptor 3): biochemical pActivity 5.05
- FLT3 (fms related receptor tyrosine kinase 3): biochemical pActivity 5.05
- KIT (KIT proto-oncogene, receptor tyrosine kinase): biochemical pActivity 5.21
- LCK (LCK proto-oncogene, Src family tyrosine kinase): biochemical pActivity 5.09
- PIM3 (Pim-3 proto-oncogene, serine/threonine kinase): biochemical pActivity 5.0
- PLK1 (polo like kinase 1): biochemical pActivity 5.11
- PLK2 (polo like kinase 2): biochemical pActivity 6.7
- RPS6KA1 (ribosomal protein S6 kinase A1): biochemical pActivity 5.37
- WNK2 (WNK lysine deficient protein kinase 2): biochemical pActivity 5.55

Compound: US8889696, 39
